Organism: Homo sapiens
Source: GTRD 20.06 (part 4 of 4)
Method: at least one ChIP-seq meta-cluster of the factor in the promoter, -1000 to +100 bp from the transcription start site

Bound genes, continued:
ENSG00000279446, DCAF7, SNRPG, MORC2, ENSG00000272677, AIFM2, ARHGEF17, RNF31, KANSL1, MAPK9, ENSG00000279593, ZRANB3, PIDD1, FNIP2, SHLD2, NARF-AS2, ULK3, ELAC2, CDC20, RNF138, ZNF879, ABCG1, KNDC1, EFEMP1, BRMS1L,
C19orf25, CHRNA5, TRIM11, RNF44, PHF19, AC026202.2, AQP3, TECR, MIR4479, TYW1B, TUBA1A, DYNLL1, VPS26C, PLEKHB1, STKLD1, IFT81, METTL15, RUNDC3B, AC243571.2, KIF5C, NOP56, SEMA4C, RCC1L, ENSG00000233255, CACNA2D3,
ENSG00000184012, FOSB, ZNF239, RPS24, TMEM167A, ENSG00000105793, OXA1L, RECQL, C6orf136, PGAM1, ANP32E, PRKCA, EIF2B4, CDYL-AS1, ZMIZ1-AS1, CCNK, SOX18, NUP153, TESK2, SLC27A5, TAOK1, CEMIP2, MED19, TMEM187, ABCC5,
NAV2, STRADA, OLFM2, SLC1A7, TSLIG1, DPYSL3, CENPH, VRK3, MED30, AGGF1, ENSG00000272562, NDUFB2, KLHL7, NDFIP2-AS1, GFOD3P, LRRC36, CAPN7, SYT7, C8orf33, TCF12, AL513211.1, AC110285.5, CAMK2G, SPECC1, TSPAN10,
RBX1, E2F1, CDS2, ULK1, ZNF451, AL606970.1, ZFP69, TYK2, SNORA57, AC009126.1, CAV1, C9orf85, ENSG00000280607, KDR, AMD1, PAPSS2, SFN, KIAA0232, FGFR1, FOXI3, DNAJC27, TAF1D, PSMD12, RNU1-6P, NRF1,
GOPC, SYNC, CYFIP1, C19orf73, ZHX1-C8orf76, B3GALT9, BICD2, ZNF646, LPGAT1, MRPL44, FHDC1, LINC00957, AC027307.1, CTH, ENSG00000272617, TRNAU1AP, PLK4, MAP4, MLST8, OXLD1, WDR20, CXADR, SATB2-AS1, CNN1, FAM86GP,
ZNF518A, TMPPE, WDFY3-AS2, TLCD2, SPIRE1, NFIB, TMEM14B, UBA1, HRK, SACK1D, VWA5A, LOC124905176, RPL39L, NCAM2, SMARCA2, LINC03100, DVL2, CPT1C, AP3S2, LOC124903750, ZNF226, FCRLB, CUL1, GPER1, TNFAIP2,
LINC01145, ENSG00000239985, RAB23, AL450992.1, TACC2, NMD3, RCL1, ENSG00000251396, ZZEF1, CXXC4, ASB7, CLYBL, NGRN, SDF4, SETD4, ENSG00000259424, BEX4, FBXO24, PLEKHA6, ORC4, CFAP92, ZNF77, NSMF, ENSG00000275646, CRIP2,
SNHG16, PTF1A, MAPK6-DT, CLSPN, SMIM29, OLIG2, PRRC1, MIPEPP3, USP46, DKK3, MIR449C, NUP107, UBA6, SPSB4, SIGMAR1, ACVR1, GAS2L1, MRPL50, ENSG00000225506, LMNTD2, CASP7, GRHPR, C20orf96, AHDC1, CAMK2N1,
ZFTRAF1, SEH1L, CACNA1G-AS1, CALCOCO2, SPRING1, ENSG00000279140, ENSG00000258655, C9orf72, LINC02837, ZSWIM3, FOXO3, SLC35A5, NF1, AL133346.1, MMS19, ZNF341-AS1, ENSG00000272438, ZFC3H1, NAP1L4, EOLA1-DT, MTRFR, ENSG00000274798, LINC02762, MINDY2-DT, RUVBL2,
USP28, KCNA6, AMPH, CCDC82, SNORD25, ENSG00000250644, NFATC3, SGMS1, AC010336.3, DCAF8, GET4, ENSG00000225675, BCRP2, BHLHE23, ZNF667-AS1, SLC12A2-DT, KCTD12, AP005329.3, FIRRE, TUBGCP3, SSH3, ZNF391, ENSG00000250519, RFC1, BCAS3,
CDC42BPA, TMX1, RAD51AP2, TMEM147-AS1, AC093520.1, CPT1A, GBA1, ELL3, EZH1, NAPEPLD, SCD, AC118754.2, ALG3, CSNK1G2, ABCB10, PRDM15, PLAGL2, XPNPEP3, MICALL1, AASDHPPT, EZR, GLTPD2, PPCDC, SOX9-AS1, HMGB3,
SGTA, ZSCAN10, POMT2, DNM1, ENSG00000279840, CCDC38, ABCB4, ZFP1, BMI1, CDIPT, LRRIQ3, CTBP2, TMEM164, PALLD, B3GNT3, MIER2, COA4, HEY2-AS1, MYH10, ZNF808, C10orf53, IER5, ARGLU1, CCDC121, ENSG00000257327,
COBLL1, RBP1, BIRC5, JPH1, AL133551.1, MECR, ENSG00000246889, ORMDL2, ENSG00000270761, PARP16, RASSF6, EMC9, NT5DC1, ZNF316, EYA2, TSPOAP1-AS1, LRRC74B, CLCN2, AC120024.1, GGT1, PIM2, TRMT1, IMPA2, PSMA3-AS1, BEND6,
EID1, GOLGA6L7, ENSG00000280303, UBE2E2-DT, NIPSNAP3B, ICE2, LARS1, ENSG00000235013, TAF4B, EPC1, DNPEP-AS1, TMEM169, ENSG00000237945, ERBIN, SLC4A8, YY1AP1, MEMO1P4, PWWP2A, PUS10, SMARCAL1, TAF4, PTP4A1, MIS18A, ABHD14A-ACY1, LOC107985020,
C3P1, PGM5, ERICH1, CDC37L1-DT, ZNF654, AL035691.1, ZNF592, NIF3L1, KIFAP3, DIPK1A, PLCB4, GPT2, VPS8, MAD2L2, ZNF599, WDR73, B4GALT3, PLEKHF1, ATP5IF1, MZB1, MEGF11, ENSG00000264538, GCH1, NEUID, ENSG00000255568,
APBB3, ENSG00000262222, LRP3, TM9SF1, AKR1B1, TIGAR, PARP6, RPS6KA3, ENSG00000259115, AADAT, DNPEP, ENSG00000270604, HAUS8, UBE3A, GARIN5A, TNIK, SEMA3G, BMP3, GAMT, BRI3, MIR4453HG, UBE3B, SHQ1, RTN3, NHLRC2,
FAM151B-DT, PLXNA4, HMGB2, ENSG00000228323, RSPH1-DT, MFN1, ENSG00000268870, ENSG00000271855, GPALPP1, OGFRL1, UGDH, DLK2, AKT1, ENSG00000205622, ENSG00000213160, ATRAID, ANKRD39, LCA5, ENSG00000273677, C9, TOR1B, LINC03143, MELTF, UBXN7, FBN1-DT,
ENSG00000279613, RSBN1, ARHGEF18, ABRACL, STXBP2, CEP43, RCC2, TBL1X, CCDC33, PJA2, S1PR2, SNX29P2, HS3ST1, SEC61A2, SIRT4, RASSF1-AS1, ENSG00000259826, TBC1D15, CEP19, HPS6, ELL, ANKRD34B, FAM241B, ATPAF1, ADGB-DT,
LINC01686, ZBTB1, AC135050.5, KBTBD11-AS1, PTGES3L-AARSD1, P3H1, OAT, AL691403.2, SMIM29-AS1, ABCF3, KIAA1549, ENSG00000245468, CBX8, ENSG00000267059, PGGHG, ALKBH8, CPEB3, SMC5, TRIR, BAZ1A, ZNF503, MIR342, EPB41L4A, BLVRA, ZNF566,
ENSG00000203321, LOC102724023, NTHL1, FNTA, ZC3HAV1, FAM86DP, PLPP1, URB2, KMT2A, DNASE1L1, ORMDL1, EML6, ARHGAP4, FAM20C, RPL34, KLHL21, ALS2CL, EBAG9, ADGRL1-AS1, BRD9, DCAKD, PRSS22, LIMD2, UGCG, POLE4,
WDR81, GNL1, CDIPTOSP, RESF1, HDAC11-AS1, EFHC1, AC005606.2, AC009163.7, RAP1GAP, CDK17, PLPP5, BAG1, ACER3, ILF2, HSPG2, DHX33, CALM3, RASAL2-AS1, LMBRD2, MIX23, SLC25A14, SERF2, PSMB1, TEAD4, FCHO2,
KCNK6, RAB11FIP3, HOTAIRM1, SARAF, AC022784.3, SHLD3, ATRX, SYNGAP1, MYBL1, SRP14-DT, DNAI7, CPNE5, OTULIN-DT, ZNF143, GNA12, ATAD1, PDHB, PPP1CA, ENSG00000272081, TP53BP1, ENSG00000253582, ZNF616, CYP4F3, KCNA6-AS1, APC,
ENSG00000249743, AC002401.1, ELP4, RASSF3, AC090844.2, SMDT1, PPM1A, KAZN, ST8SIA5, AVPI1, VAMP3, DCLRE1B, ENSG00000233259, RASSF3-AS1, AC007405.3, SNHG31, TMEM47, PHF10, SNX7, ZBTB7B, RBPMS-AS1, TRIM29, DGUOK, IQGAP2, SYNCRIP,
STARD8, RPS7, EIF1B, ZNF786, FGFR3, STRN4, CHD1, SPIN1, RNPEP, ENSG00000267416, PLCG1, TBC1D9, PLS3, LIPT1, TREX2, SEC62, MIR1915HG, ELOVL7, MCC, ENSG00000223478, RO60, CLN8-AS1, RNU6-554P, ABHD18, ENSG00000267432,
PPP2R5B, EXTL3, VAC14, SRP72, AC069148.1, TAOK3, NME3, ADD1, EVI5, KLHL11, ITGB1BP1, PRR14L, HPCAL1, COA6-AS1, AC087392.5, TP53I13, GALNT11, AFF1, API5, ATP1A1, ASGR1, AC001226.1, NECTIN3, CACNA2D4, RPL10P15,
SPANXB1, SMOX, LINC02848, SNRNP25, PPP6R1, AC090527.3, CHD1L, DNAJC13, RCE1, MIRLET7I, AC079305.3, SLC19A2, CDK2, RNF130, CITED4, SDC1, TKFC, AXL, SEMA6A-AS2, HOXA5, PRTG, INSYN2A, HOXC13, NEURL1, FOXP4-AS1,
YPEL1, ZNF689, AC118755.2, C14orf93, NUDT4, STK11, MRAP2, TFB2M, RCAN2-DT, C16orf89, DIPK1B, LEPR, TMEM223, AC051619.8, DBNDD2, RNU12, FXR1, MRPS23, ACAD11, CCHCR1, BMS1P4, INF2, SERPING1, FIBP, SDAD1,
RAB4A-AS1, ADAMTS9, ENSG00000186301, GAS6, RTL6, PKMYT1, ARF4, CACYBP, CHMP4B, NEMP1, KIAA0319L, ZC3H12A, SLC9A6, ENSG00000283403, WDSUB1, OGDH, MIR4458HG, FAM227B, PSTK, DHX30, SOBP, SEPTIN7P2, ACAP2, YWHAG, MPV17L2,
TEDC2-AS1, ENSG00000259943, EIF3H, AP001178.1, CHMP4A, ANKRD49, MIR210, AC092447.4, VHL, ENSG00000255254, CSTF2T, ROR2, C2orf68, PIP4P2, ANAPC10, GNA11, LIN28B, POLR2J3-UPK3BL2, MTRR, POLR1C, H3-3B, FSCN1, SIRT7, PDS5A, MAP4K1,
AAGAB, CCT4, CHMP4C, BORA, SH3RF1, HMGA1, PRPF31, PFDN2, SH2D6, MOSPD3, WASHC4, PGM5P2, MIMS2, APOO, ENSG00000213904, SNX18, DNAH11, AL353801.3, FTL, ENSG00000267265, HLTF-AS1, ASPHD1, CMTR1, CRIPT, NAA30,
AL583722.2, BTBD1, ADGRG1, GNG4, ADD2, COTL1, A3GALT2, RN7SKP276, CDC42EP3, FA2H, RAB9A, HMG20A, SNCB, GGACT, ZNF574, LINC01260, ERRFI1, CPEB1-AS1, HS1BP3, AC127496.5, ZXDC, MTCL1, TMEM59L, ANKRD13D, RNF13,
CLCF1, CYP4F22, GRHL3, KRABD5, SLC4A8-AS1, EPOR, ZNF674, ATP5MC2, CSRP1, AC010487.3, PGM1, AC009495.3, COMMD4, HPS1, ZNF667, SHMT1, UBE2V1P4, RCC1, ADPGK, ZWILCH, DDX54, ENSG00000236021, COQ4, ENSG00000233806, NR1H2,
ZSCAN9, SH3BGRL3, AMDHD1, DCAF13, POM121, ZNF345, BCKDK, TYMS, RAB20, SSX2IP, AC022182.1, NLN, GBA1LP, UBE2S, CAMKMT, UBE2G1, ENSG00000268643, SLC24A4, NCR3LG1, LZTR1, PADI2, FAM78B, TBL2, SPATA12, SF3B5,
UBR4, SEC11A, USP31, LOC105369911, TPBG, AC015871.4, APLP2, RPL6, KDM1A, MAN1B1-DT, NLGN1, TNFAIP8, RNASEK, FAM86B1, B4GALT7, NT5C2, AC104506.1, SH3PXD2B, DANT2, ITFG1, SPOUT1, ILRUN-AS1, SZRD1, ZBTB17, ENSG00000223745,
AC018730.1, G3BP1, BLOC1S6, AGTPBP1, EIF4A3, ANO10, TEF, POLN, NXNL2, MED14, UBE2M, SQOR, SLC39A13, AC008736.2, OTX1, PSAPL1, FGD4, MYO1F, TLN1, ENSG00000272524, ESYT1, ENSG00000254732, CPM, TMEM120A, EPPK1,
INPPL1, PIP4P1, FOXD3-AS1, HADHB, RDX, SLC16A11, MBD4, MEN1, POLR2D, AFMID, ANGPTL2, YWHAB, DAAM1, MTMR2, POLD1, SAMD11, NKX6-1, CHAMP1, PEX11A, SPRY4, EMP1, CHAC1, EBF4, ENSG00000215486, AC011498.2,
PSD3, BMP4, AGA, DHX9, PSME4, AC004839.2, PLXND1, NDRG1, AKIRIN2, AC145285.2, ENSG00000232352, ETS2, COMMD5, PIK3AP1, VDAC2, SMPD4BP, ENSG00000232504, MAP1LC3B, AC093627.3, ADAM9, CBFB, ENSG00000260081, SMAP1, PGLS-DT, RGS16,
ENSG00000215023, ZNF687, TOLLIP, PPP2R5C, RB1, PCGF3-AS1, ZIC2, ENSG00000272145, PDCD4, BIRC3, ENSG00000260899, MET, TTC28-AS1, ENSG00000254762, PHF5A, NKX6-2, PDLIM1, MTMR12, HGSNAT, HILPDA, LRIG3, ENSG00000253234, ATF2, ABHD1, PIGU,
SETD9, RSRP1, KLHL2, MIR6068, B4GALNT3, CLK3, AXIN2, ENSG00000238132, TLE1, DNAJC30, RIPPLY2, CELF5, TMEM138, AC022007.1, AP4B1, ENSG00000255139, AL031432.3, MYPOP, AL138895.1, RND2, SCN8A, ZCCHC17, PPARD, RAB3A, MTHFD2,
ZC3H10, HNRNPM, PFDN4, SPATA24, ATP5F1B, ENSG00000271888, PAK4, ARHGEF4-AS1, AC022613.2, TSKU, CNNM4, PPL, OR7E14P, MIR4488, ETNK2, WDR18, PPIL3, ENSG00000280032, BET1, OTUD6B, PPME1, CTNNB1, NSMCE4A, SMG1, CYP3A5,
SDHB, ENSG00000236017, ATOSB, GSTZ1, DCLK3, EPHA7, HNRNPU, SNTG2-AS1, ENSG00000176912, NUCKS1, CHKB-CPT1B, DAPK2, FAM91A1, WWC2-AS2, ATP8B3, RHBDL1, MTRF1, ING2, PCTP, AIG1, ENSG00000275589, RGS3, SNHG33, SEMA4D, GOLIM4,
NUAK2, RTF2, LOC100507250, TMOD3, DDX20, TPRX1, RIT1, CMC2, ENSG00000259236, NFKBIA, TRAPPC10, NPEPPSP1, SHPK, USP20, BZW1, PARD3B, AL359397.1, SNORA64, ACKR2, MIR6781, AP2M1, DNLZ, CYB561, TTC34, AC069185.1,
SPRYD4, FAM110A, PCSK4, AP001626.1, TMEM243, WASL, CHTF18, GPRC5B, ZBTB42, AC130343.2, TSGA10, ZNF438, PEX14, KIAA1191, SETDB2, TSTD1, LINC02273, AEN, ERLEC1, TAF3, TMEM191B, FAM86FP, TMEM91, PRKCG, DPAGT1,
C5orf15, TBCB, ENSG00000231770, CSE1L, TMEM170A, UVRAG, P2RX4, AP2B1, GLI1, ANKRD50, RAB21, ELOF1, CDKN2C, NCOA5, NDUFV1, CA2, BBX, SPACA6, GOLPH3L, MBD5, AL592071.1, SARDH, CC2D1B, TMEM9, RBAKDN,
MEX3D, HTR3A, METRNL, HOXB9, NMNAT1, ZNF268, HINT2, NOAZFP, ENSG00000260007, SMC3, PTPN13, PTGDS, EYA1, ENSG00000272410, IFNLR1, CHRD, WASHC2C, PPIA, TMEM60, DNAJB6, TMEM50B, TFCP2L1, CARM1, EFCAB14, GIPR,
CDC14B, FLNA, DENR, FAAP20, CELF1, MDS2, IPO11, NIPSNAP3A, ENSG00000272269, OLFML3, CYFIP2, RUSF1, TNFRSF21, SPAG1, TMEM62, STT3A, HMGCLL1, SLC25A15, POLR2M, DNMT1, UTRN, EXOSC8, CNEP1R1, MARK1, RNA5SP21,
KDM4B, CDKN2B, KPNA2, PPP1R37, CHMP7, ENSG00000254854, AC009133.2, RUNDC1, VPS26A, ENSG00000240790, LPIN3, ZNF888, RPUSD4, TRIM9, WDR91, CD99, PGBD1, SMG8, TDP2, FAM86B2, MIER3, BICRA, FAM162A, NAB2, COMMD1,
DENND3-AS1, SBF1, TENT2, BRD8, IDI1, AP1M1, TTC23L, GSDMA, ENSG00000272086, ENSG00000255552, SCUBE1-AS1, RTKN, TTC17, GLIPR2, SLC25A40, RPL37A-DT, AC020765.2, ENSG00000233058, SNAI3-AS1, AC012508.2, SLC25A5, LINC01003, LINC02709, ADRA1D, MANF,
SPTB, AANAT, C1orf52, GPATCH1, AC087623.2, RPS4XP16, KNL1, POLE3, ARPC2, ENSG00000283233, MSRB1, CIZ1, SH3BP4, SLC6A8, SEPTIN3, MARS1, GALNT2, HMGA2, ENSG00000228144, NECTIN4, CXCL2, FLAD1, TEX14, RNU7-27P, ENSG00000277524,
LGALS1, CEP78, JMJD4, RTN4R, RBM8A, HDAC9, OGA, MRPS5, AL645941.1, XPNPEP1, AXIN1, CAAP1, BANP, VSNL1, IKBIP, CYRIB, COMMD7, ANKRD13C, CTNND2, TMEM161B, GLG1, CFAP298-TCP10L, SKI, RPL26L1, ADHFE1,
PHLPP1, MBD6, LINS1, SNAP91, CAPRIN2, MAP3K14, SLC36A1, ENSG00000271853, ENSG00000228274, AP1B1, GPR63, CFL1, S100A4, TRGV7, ENSG00000277108, AL451085.1, MUS81, RIBC1, ATL2, GTF3C4, PTGER4, OGDHL, NFE2L1, EPS15, OXSR1,
KANSL1-AS1, M6PR, HAUS2, C1orf74, NBPF12, KANSL1L, PPM1D, GALNT7, ZNF174, SSBP1, AL359764.1, PAPOLG, ENSG00000248278, ENSG00000280187, ZNF25-DT, ENSG00000245526, HMCN1, NRARP, PSMA7, MTIF2, BEX2, PHOSPHO2, EEF1A1, ZNF195, ETNK1,
CAPN1, KLK13, DMKN, C19orf48P, EEFSEC, HSPBP1, ENSG00000257433, TAF9B, PLD5, SLC30A10, ENSG00000228485, SDC2, MAGED2, CSGALNACT2, EBPL, PDCD6IP, YIPF3, TOR1AIP1, CSNK1G2-AS1, WDR77, MYCBP2-AS1, PHB1, TICRR, ITGAX, NRIP3-DT,
KCTD3, SKIL, PAQR5, TSPAN9, ATG4C, ENSG00000244627, ACSL1, JADE1, GRIN1, COX16, HIP1R, TAB3, RRAGB, ARID3B, RABGAP1L, C5AR1, RNA5SP155, WT1-AS, MEF2D, SECISBP2, UBE2L3, FTH1, EBP, TBL3, ENSG00000226212,
SAMD14, FAABTP, LIPT2-AS1, GTF2H2C, KNSTRN, COL20A1, MAFTRR, KIF27, UPF2, POLR2G, LINC01844, ALG13, ZRANB2, CA8, ENSG00000261071, H4C8, RAD51, TRIQK, TRIB1, FENDRR, ZNF767P, CSTF2, GATAD2A, HEATR5A, PPP1R3E,
DDX39B-AS1, LAMB1, USP48, ACTR3, OS9, ZNF862, SMARCD2, TDRP, FBXO38, HINT1, MBOAT7, IMP4, ENSG00000256742, TSC1, ENSG00000233639, KDM6A, EOLA1, GLCE, HPSE, SENP6, UGT8, KLF5, PPARGC1B, NADSYN1, AC108134.2,
RBM47, DHODH, ENSG00000271741, ATP5PD, F12, DESI2, CRACR2B, IFI30, GALNT13, LOXL2, ENSG00000279901, GOLGA2, EIF4G1, GINM1, SVIL, SLC37A4, WDR75, MED26, FASN, PDPR, SAXO5, SLC7A5P1, CAMKK1, WDR1, XYLB,
ENSG00000272645, COASY, ENSG00000168852, AC016027.1, AP006621.1, ATG10, CCDC47, MIR3181, PIH1D1, SATB1, RNFT1-DT, HDAC2, PPM1J, FBXL19, DPF1, TRIM56, AC105935.1, FUNDC2, ORC2, TWSG1, LOC105370921, CLCN3, PANX2, LRP8, SRP14,
BMP7, TC2N, OSER1-DT, MIR6821, SMNDC1, ZFP90, TSC22D1, CHML, MCTP1, RNF187, FAM151B, TLCD1, ARID4A, PGAP4, RASGRF2, INHA, P4HA2, MAPK14, RACK1, NFATC4, FARSA, MIR3189, AL583810.1, LYPD1, PTCD2,
GYS1, UNC45A, NOC3L, CCNA2, CSNK1D, ATP2A2, SF1, SMAD7, ATF4, EHBP1, FAXDC2, RNF103, ANKMY2, LPCAT2, ACTR1B, CTNNA1-AS1, UBE2V2, HSPA8, USP19, PLD6, RBMS1, IGSF9, UHRF1, ENSG00000188002, RPL7,
ENSG00000228350, LINC03065, IZUMO1, KDELR3, AL358473.1, FHIP1B, AP4M1, TRAPPC1, PEX11G, KIAA0513, SPATA7, LINC00886, UBA5, RAB11FIP1, XRCC4, PGAP2, AC022001.3, MIR320A, TRPA1, ATP2C1, SAMD9, NR1D2, RNA5SP283, TMEM201, ACTN1-DT,
TOB1, AC073389.1, AC090826.2, AL158835.2, CNTRL, CACNB1, SERHL2, ENSG00000223635, SS18L1, MIR4726, IGLV1-47, MED15, SOWAHD, COBL, LINC03036, IRX5, PARP8, DNAI1, BZW1-AS1, ACYP2, FBXL17, TRIM62, ATF7IP, IFI35, BBLN,
TMEM79, KLK8, STIM2, SYK, STAC2, AL590787.1, SLC9A8, RPL8, KLHL25, ZNF593OS, SPRED3, C6orf141, ENSG00000255432, APC2, AP1G2, SNTA1, EHHADH, HIGD1A, NADK2, ENSG00000258457, AC008763.1, AC010761.6, IRS1, SUCLA2, WT1,
SGO1, THAP2, ZNF740, ENSG00000260742, AC020978.4, ENSG00000254692, ZNF189, ITGA1, KIAA1143, ENSG00000270149, YWHAZ, NALT1, ANKH, ANXA6, ACOT13, POU6F1, IGSF3, NUMA1, DLEU2, ALKBH7, AC100791.2, ZNF18, FBN3, HCG18, DDX19B,
PITPNA-AS1, TIMM8A, DDOST, RBM19, ISOC1, AC010654.1, TSPOAP1, ARID1A, ZNF514, DDX39A, TRIP10, SSTR5-AS1, SKA3, ZNF691, ZFAND6, SEPHS1, UBAP2, GRM2, WDR38, ST3GAL5, PURB, DNAJB2, FZD5, PHF3, RHEB,
CHCHD4, BCAN, NR1I3, AC131235.3, CACNA1G, FAM199X, HMG20B, YPEL3-DT, URGCP-MRPS24, CCSAP, MCF2L, HCP5, LINC01273, ENSG00000255966, CTF2P, TBC1D10B, RNASET2, BCL2L12, RRP8, AL034548.1, ATRNL1, ENSG00000227702, METTL17, CLK4, IZUMO4,
FLJ33534, PELI3, ASAH1, PRELID1, ENSG00000203546, AC135178.4, S1PR5, GPX1, PGS1, ZNF674-AS1, COMMD6, ITSN1, CIAO1, SPG21, CYP2U1, TMEM11, COA8, CDKN1A, AC092117.1, SAE1, RERE, CEP164, AL160271.2, DUSP8, DYNC2I2,
EEF2KMT, SLC12A5, TNRC6B, CLTC, TUBG2, ENSG00000234062, LIN54, NRG2, SV2C, HMSD, AC090607.5, NEDD4, HMGCL, PRKCI, REV3L, STYX, DIS3L-AS1, CCT8, HIGD2B, USP5, STK4, KMT2E, ELOC, NORAD, SP8,
NFE2L3, ARRDC1, ETNK1-DT, SIRT5, MIR3659, MOSPD1, TMBIM1, RNASEH2B, ITGA4, NRSN2-AS1, STK24, CD164L2, SMG7, ARHGAP27, LINC01126, NPHP3, CBFA2T2, MT-ND4L, PDE4DIP, ZBTB32, EFEMP2, TRCR1, SETD5, PRXL2C, CCK,
OSBPL6, SRPX, TM7SF2, CST5, ZMYM3, LRRC51, GNG12, PC, XAB2, GSK3B-DT, CCDC18, BRD3, PPP1CB, FAM86JP, PPFIA1, SNX13, FAM117A, EDEM1, RAB10, RSL24D1, TTF2, TSEN54, GIN1, OLFML2A, CCDC127,
MAT2B, RAF1, GLUD1P3, PROCA1, SLC35E4, ATXN7L3B, DUSP16, ACOT9, ENSG00000249650, AC013394.1, PTPRG, DAD1, NELFCD, TNK2, GRPEL1, SCMH1, ENSG00000274605, TDRD3, XKR4, ZNF516-AS1, ENSG00000280331, HRAS, LOC122526780, COA7, SUPT4H1,
RNA5SP531, MRPS16, ENSG00000268149, MEF2A, ILDR1, STARD4, ABHD16A, RMP64, CUL4A, LOC101927687, ENSG00000228782, POLD4, SAXO4, DISC1, YARS2, ENSG00000265818, FAM216A, ZSCAN2, XKR7, ZNF84, HOOK2, TMCO6, ENSG00000181222, DAG1, HAUS5,
POC5, TTPAL, SEPTIN7P13, FBXO27, RBM14-RBM4, FBXL5, CATSPERG, AL109976.1, TEP1, CDK1, ZEB1-AS1, MARCHF9, CDNF, WASHC5, NSA2, USP45, ZNF461, DGKA, CCM2L, KRABD4, ARHGAP29-AS1, CTF1, SLC35D1, LGMN, GNB1L,
PDE3A, GJA3, GON4L, ENSG00000270177, SDE2, SCCPDH, LDLRAP1, TCP11L2, RGS7BP, FHOD3, ENSG00000268744, KMT5B, PPIEL, ENSG00000184220, FAM114A1, OSTM1, NRN1L, LINC00467, ENSG00000279691, SLC39A7, TOX4, ERMAP, LMAN2L, MISP3, TMEM30A-DT,
MRPL51, MRPS17, ARHGEF28, NDUFAF2, THBS3, ETS1, AC004895.1, SOX12, WSB2, NOS1AP, MTHFR, DGKI, ABTB3, AC004160.1, CAB39, PRDX5, ZNF267, PARD3, ZNF423, ADAMTS15, UNG, ARHGEF37, USP3, PSENEN, MARCHF4,
MIEF1, PIGS, LDOC1, TOLLIP-DT, MEMO1, ZNF622, GSTCD, LMO7, KBTBD11, ENSG00000235361, WASF3, TTC28, PSMA2, ZNF397, MIR5588, ENSG00000282527, MIR3180-4, CMTM3, PYGL, DDX5, NECAB3, XPO6, TERC, SLC6A11, FIGNL2-DT,
CHCHD7, TMEM120B, KIFC2, SHOX2, ENSG00000280778, DYNC1LI1, ZNF518B, DIS3, LOC101927495, TOMM22, RAB11FIP2, KCNQ3, HTR7P1, BOD1, MPP1, SPRY1, ZNF709, AC008750.5, CYB5R4, PJA1, HHIPL2, MAST3, MTLN, MBD1, SNTG2,
PERP, PNMA2, SPATA13, MIR4449, MTA3, OXCT1, NTPCR, AC092944.1, LOXL3, LPAR2, RIMS3, JADE2, ARSA, RNU6-1301P, HOGA1, TLNRD1, CCDC126, KCNG3, THRB, MED17, DPM2, H1-9P, CRAT, CBX6, ENSG00000280229,
MIR4733, MYL6, DTD1, NGDN, NUB1, AP001269.4, ZFP36L2, SAT1-DT, CSNK1A1, SRR, AHSA2P, WNT5B, SPPL2A, POP4, PACC1, KCTD17, ETV3, UTP6, AC114730.1, RNF103-CHMP3, GPN3, FPGS, SLC6A9, LOC105369885, DGAT2-DT,
IREB2, NLRP1, SALL1, CABP1-DT, CHD2, ENSG00000232104, TUBA4A, SPECC1L, NHP2, MANSC1, AC113398.2, F8, RNF8, NTM, PTPRD-AS1, ENSG00000277602, COL18A1, MEA1, PSMD8, RARB, CFAP263, PPP1R8, PPP2R5A, ZNF678, TMEM222,
EIF6, ACSBG2, PDCD11, GTF2F2, NR2C1, ENSG00000280277, ENSG00000268230, EIF3M, LAMB3, DYRK1B, PDSS2, ENSG00000280394, DHRS4-AS1, KPNB1-DT, ALCAM, MCCC2, DNAAF19, CSAD, UBXN1, PORCN, AL137856.1, XRRA1, FIP1L1, EEF2K, CANX,
HNRNPF, ENSG00000242073, SPAG8, FRMD3, TMC6, NCOA1, CSNK2A2, TMEM74, ENSG00000254333, SIN3A, KLF4, CHPF, HEMK1, RANGAP1, ARPP19, UTP14A, ZNF521, CRELD1, MCCC1, EXO1, ENSG00000254929, MAX, AHCYL1, MSN, FAM120A,
MPPE1, GPT, FMO5, CADM4, CTSH, HNRNPA1, TIMM17B, PANX1, WSCD2, AL591845.1, C1GALT1, LOC105376892, GTF2H1, MATN1-AS1, NPRL2, RHPN1-AS1, ZNF688, ZNF558, RPL32P3, DLGAP4, TMEM248, TFEB, CDC42, SETD1A, SEC23IP,
ENSG00000217801, ZFPL1, GABARAPL2, UBALD1, ADPRM, FBF1, ECHDC3, AC025810.1, PNPLA2, MTPN, LINC02028, GLIPR1L2, ENSG00000273015, UBA6-DT, CNPPD1, RMP24, VWA7, ENSG00000224579, CREB5, ENSG00000140650, TRPC4, ZNF594-DT, CTR9, ZNF548, LINC02352,
GRK3, XKR6, PANK3, QTMAN, PDRG1, INSIG1-DT, ENSG00000267598, MTDH, ETV1, USP38-DT, ENSG00000260338, ATP5F1A, ENSG00000281348, RECQL4, ZNF322, FAM86C1P, TP53BP2, TRIP13, AC020922.4, DOK1, MATCAP1, ENSG00000264668, LINC02454, FGF22, LRRC71,
MCM5, FBXO30, HJURP, RBM42, ART1, CCDC86, DMAC2L, IQGAP3, TMX2, GANC, ENSG00000248015, MT-TS2, ENSG00000254791, PKIG, C17orf114, TMEM86A, SLC35A1, CIROZ, ASL, ADGRA3, PPOX, CD99P1, COL12A1, ASNS, RPL30,
GCNT1, AC004263.1, DKK1, COPS3, SERTM1, MDC1, TIAM1, BRPF3, ZNF891, AF129075.2, CCT6P1, MIR9-1HG, IQUB, TCAIM, EVA1A, PITPNM1, TMEM208, SAMD8, LOC105370103, ENSG00000229539, ZC3H7A, HEXD, NEBL, ABHD17B, GSE1,
GTF3C5, ATP6V1D, STAT6, SPHK2, TTLL9, H2AZ1, CCNG1, RRAGD, CNR1, DXO, ZNF48, RILPL2, CTNNBL1, PPIB, LOC105274304, AMZ2P1, TSPAN31, ENSG00000278822, PFKFB4, PSMD13, FHIP1A-DT, SCML1, RBBP4, HMGN2, LDHA,
NAB1, GAPDH, TPP2, FAM133B, AC083843.2, HMGN3-AS1, ENSG00000256632, ACP1, ZC3H7B, COG1, AC131212.1, CCNY, AC008735.2, PCCA, DORIP1, RASSF1, KLK10, TTC7A, ZCWPW2, AC147067.1, ENSG00000234509, RGCC, RPS17, MPST, WDR90,
FBXW8, ENSG00000272104, UGDH-AS1, CLK2, PTPN9, SNORD26, LINC01535, ELF1, ENSG00000236008, GDPD5, MSH6, ENSG00000215838, CYB5D2, LINC02043, ENSG00000248993, EPHB1, DST, CKLF, GPN1, ENSG00000267120, COL14A1, SOS2, ENSG00000228393, LINC01600, TICAM1,
VAX2, ENSG00000272679, MYH9-DT, ENSG00000266202, ARHGEF9, NFE2L2, STRN, FAM217B, PSMG2, DDX19A-DT, AL139246.1, ZSWIM7, MIR7155, ABCD1, RPL36A, IL4I1, ZMAT1, MT-TQ, CYP51A1-AS1, ACHE, PMEL, MECP2, TPT1, RFX5, WIPF2,
DSP, ZNF766, SURF4, DHPS, INSM1, TMTC2, LRRC42, IFT122, DCPH1, MIB2, DAND5, ZSCAN20, PHC1, SFRP5, USF1, ENSG00000187812, ENSG00000250622, GOLGA2P5, NMRK1, MIR193BHG, ANKEF1, PMP22, ZBTB12, FIZ1, NGLY1,
ENSG00000258465, RHOBTB1, ENSG00000169084, SIRAL1, OIP5-AS1, ZNF783, RARG, PLXNA1, GPR20, MIR200C, LINC00662, CDC45, FGF18, BLACE, ZNF581, HEXIM1, MIR762HG, TIMM9, IRAK4, OLA1, NPAS3, LIFR, GMNC, ENSG00000256950, AC021016.3,
RELL2, HCG27, IRF3, YJU2B, AUTS2, SDHAF4, FAXC, ZNF680, PPP4R3A, CEP68, METTL14-DT, TCEANC2, WDR48, RAB11B, ENSG00000267740, LY6E, AC090115.1, ADRA1B, NEDD4L, DHCR24, SH3PXD2A, MCTP2, WNK1, HDGF, MARS2,
ZNF407-AS1, FNIP1, LDLRAD3, FKBP4, PLEKHG5, ZDHHC8, RNF157, PROCR, CMTM4, RBM10, KIAA1586, NBPF1, PRR14, MTFR2, COL1A1, GPRIN3, ENSG00000257252, SPEG, STYK1, BRD3OS, ZNFX1, ENSG00000271576, SOX2-OT, DDHD2, FBN2,
PTPN11, CA13, SGPP1, MTARC1, CDC42BPB, AC008641.1, EME1, TTYH2, PGAP1, UBXN11, KRTCAP2, ENSG00000178636, ABHD11, PDP2, VPS36, BCLAF1, PRORP, SCO2, ENSG00000271938, CCNO-DT, CAB39L, TAX1BP3, ADD3, LOC124904048, ENSG00000279799,
SERAC1, YBX2, GATA3, ERO1A, KDSR, BAG6, BTG3, HIVEP3, GATA4, C6orf52, USP7, THAP9-AS1, RELCH, FAM131B, RBL1, ENSG00000269139, WDR31, ENSG00000214433, ENSG00000261303, TRMT112, AL136131.3, JOSD2, C12orf76, ENSG00000223791, GGT7,
SESN2, CDK12, ANKFY1, SIX4, CASP6, LINC02361, CTSA, LYPLAL1-DT, GRB10, KAZALD1, ENSG00000253549, AC002310.4, PAK1, OGFOD1, PTMS, PARD6A, CDC34, TMEM183A, IL12A, GALNT6, IL11RA, ZNF280B, SPATA4, PTEN, PRRG2,
ENSG00000250979, FBXO3, ENSG00000256725, GIT1, ZHX1, DOCK7-DT, ENSG00000250349, SERPINB8, COQ8A, ARFGEF1, TMEFF1, KIAA0753, ANP32B, CHST12, B3GALT5-AS1, DSTN, PCDH9, STK4-DT, KAT8, CIRSR, MBOAT2, ENSG00000268790, COX8A, NCK1-DT, EFNA3,
VESTAR, ANKRD54, ENSG00000259066, SLC22A15, TP53INP2, NACC1, MPC2, COLEC11, GSPT1, MAMSTR, LRCH2, CSNK2B, CHAF1A, PSPH, BLOC1S5-TXNDC5, ZCCHC24, ADM, ENSG00000239969, ALDH1L2, ENSG00000258072, PEG13, VSIR, KRT8, ENSG00000279536, IRF2-DT,
MMP28, ILRUN, CBX5, SLC38A11, SCRIB, FGF5, XK, SLC12A5-AS1, MT-CO1, OVGP1, CCDC92B, AC061975.1, DPY19L3-DT, LSM2, RSPO1, TMEM167B-DT, NOX5, ENSG00000235513, FAM186A, SLC25A6, MT-ND4, KLHL12, MYL12-AS1, SNX21, ENO1-AS1,
SLC25A23, EBF3, SCFD2, ZNF701, PUF60, MLH1, AFG3L2, RAB40B, DERL3, TPPP, LANCL2, BET1L, CXorf38, BMPR2, INO80E, IMMP1L, CAPN10-DT, PLA2G3, MFSD8, RETREG2, CCZ1P1, ENDOD1, C18orf32, BCDIN3D-AS1, DNAJC8,
MIR1915, ENSG00000230185, SMPD1, TRIM67-AS1, UAP1L1, ZHX3, LINC01353, ENSG00000231304, FBXL6, POF1B, ENSG00000230530, ARG2, RBM3, PRIM2, SFR1, LINC02506, RNF207, ENSG00000231188, SMPD2, PAPOLA, CD55, HECA, GDE1, ENSG00000254678, CRCP,
ARHGEF16, Telomerase-vert, MARF1, SCAF4, NEIL1, PFKFB3-AS1, TSNAX-DISC1, CEP89, DLX5, QRFPR, AC024884.2, SLC16A10, NUP88, RASAL2, FADS3, ECSIT, DNAJB11, ENSG00000260778, PRSS35, CARMIL2, CORO7, SERPINI1, KCNT1, DCK, ANKRD35,
FAM50B, KIF7, TP53TG5, RALGPS2, ENSG00000256073, FAM219B, ENSG00000259685, ENSG00000234159, TRAF4, ISLR2, ABI1, ENSG00000250339, DHCR7, ENSG00000258633, ZNF470, VCL, PIGF, APEH, UBE2H, SNHG7, ANAPC16, ISCU, ZNF76, JMJD7, TMEM278,
STXBP4, XRCC3, AC027449.1, LPAR3, MCU, COX6B2, KCNJ5-AS1, AC012150.1, SS18L2, STX6, SGMS2, USP11, SH3BP5, PLA2G15, SLC25A25, LINC03057, FOXQ1, TJP2, CENPC, BBS12, WNT11, CA12, KDM1B, TMEM245, ANKRD28,
SIPA1L3, TMEM14C, MRPL37, MRPL28, SH2D3A, NFKB2, PITPNC1, ATXN10, MIR759, ARHGEF26-AS1, BACC1, GPHRB, LOC124901355, ENSG00000237276, DDX17, TBC1D5, FDPS, KPNA4, AP000892.1, SV2B, VEGFB, LINC00869, ZNF71, ALKAL1, UNKL-AS1,
TMEM41A, PGF, LYRM4, SLC35B3, TMEM171, EMX1, LRRC8C, AGL, ADAMTS7P1, HLA-DMA, METTL2B, COG2, RBFA, CCDC106, NOG, SNRPC, WDR41, LEFTY1, FBRS, ABTB2, FGF2, ASAP3, URGCP, SRRM2, TPH2,
SMG6, RNASE4, ENSG00000144785, PRMT5, VIM-AS1, WRN, ZNF691-DT, MIR148A, DGKH, CEP83, DLX2, SCNN1G, RFX5-AS1, TPRA1, EEF1A1P23, INTU, TIMCC, Z93241.1, WWP1, AC009560.1, GTF3A, CIC, KCNK12, PAIP2, ENSG00000120709,
DENND6A, SETX, ENSG00000267778, ANO8, EIF3D, RRM1, KANK3, SLC22A11, AL118558.3, NDUFA6-DT, AC034102.6, AP3M2, ENSG00000260093, C2orf42, ENSG00000275559, H2BC21, C19orf44, LPGAT1-AS1, ENSG00000178882, C8orf58, LDAF1, RPP30, DYNC2H1, DTX1, IFT140,
FBLN1, ENSG00000253125, SRD5A1, MOB4, SMYD2, CTTNBP2NL, C1QL1, MIER1, TRAF2, SLC38A1, RGS20, LINC02166, ENSG00000258256, GAS2L3, SALL2, H1-6, TXNRD2, WDR3, C2orf76, DLG1-AS1, MAGI2-AS3, IFT80, INTS15, CKB, S100A13,
DEF8, SPAG7, NRXN2, CPNE1, MT-TW, ZNF213-AS1, PPP1R9A, ENSG00000273049, MRPS9, DNAAF9, PLEKHO1, BLMH, FPGT, B2M, CYSTM1, TMCC2, EFNB1, WDR59, TXNL1, PAPLN, LOC646548, VSTM2L, WWTR1-AS1, ZNF524, DLST,
PHF23, AL512625.2, AC073508.3, LOC100652758, ENSG00000267299, SMG1P5, VPS13B-DT, ZNF441, Y_RNA, PPDPF, MIR210HG, ENSG00000266824, METTL22, UTP23, APPL1, LYRM1, BLOC1S2, ENSG00000253553, ENSG00000267282, ZNF880, DAXX, SMARCC2, ROBO3, NCOA2, TADA2A,
CZIB-DT, ARID1B, STMN3, XXYLT1, DCLRE1A, NDUFB6, DYNLT2, BANF1, LAMTOR1, FOXO1B, C22orf46P, WDR76, AIF1, ENSG00000269755, DNMT3B, ASXL1, ENSG00000247199, RB1CC1, TCF7L2, ACTR5, GPSM1, RALB, CD63-AS1, NEDD1, VPS29,
MIR4669, LRIF1, AL136301.1, C1GALT1C1, AARS1, C16orf95-DT, C8orf82, ARMC5, LOC100996660, LAD1, HECW1, ENSG00000226200, HEXA-AS1, OARD1, FXR2, CFAP276, MYORG, CRIP1, MMGT1, ZNF585B, ENSG00000280893, AL139384.2, STK25, BMS1, RN7SL546P,
CKS1B, ZBTB45, TCF25, ADRA2A, DNASE2, PAFAH1B3, STN1, SOS1, FAR2, ITGA5, HTT-AS, KLF2-DT, MRGBP, AC004156.1, OCLN, VCAN, ADRA2B, SIPA1L1, RDM1, COX14, GPAT3, ENSG00000276116, SNRPE, MINDY3, ENSG00000214796,
WDR83, TXNL4A, MAN2B1, B3GALT6

Factor: KLF15 (KLF transcription factor 15)
